# urate catabolic process

Organism: Drosophila melanogaster
Source: Gene Ontology annotations
Aspect: biological process
Evidence codes: IBA biological aspect of ancestor; IEA electronic annotation; ISS sequence or structural similarity

The chemical reactions and pathways resulting in the breakdown of urate, the anion of uric acid, 2,6,8-trioxypurine.

Genes annotated directly (1):
- Uro (Urate oxidase): involved in, ISS; IBA; IEA

Identifier: GO:0019628
Synonyms: urate breakdown; urate catabolism; urate degradation; uric acid catabolic process
Parent terms: is a small molecule catabolic process; is a urate metabolic process; is a purine-containing compound catabolic process
